# arms

Organism: Homo sapiens
Source: Harmonizome dataset GeneRIF Biological Term Annotations
Set type: biological term
Association: gene-biological term associations from literature-supported statements describing functions of genes
Measurement: association by literature curation

A rapidly growing malignant mesenchymal neoplasm. It is characterized by the presence of round cells with myoblastic differentiation and a fibrovascular stroma resembling an alveolar growth pattern. The tumor usually presents in the extremities.. Alveolar (Experimental Factor Ontology, EFO_0000248)

Genes (46):
ERCC1 BUB1 SSU72 ERCC4 IL23A CISD1 ERBB2 CTCF CCN3 ABCB1 KIF22 AURKB PDK2 GMNN LGALS1 CCDC40 MIR33B TIMMDC1 MLH1 DNAAF1 NDUFA9 ABL2 KIDINS220 CDKN2A CAPN1
CDCA5 CRNDE RECQL5 KIF4A TRIM33 SOST C4BPA F8 RAD21 PRDM1 PAX3 ESPL1 DNAAF11 TOP2A PLK1 ERCC6L CCDC39 PAX7 FOXO1 APEX1 MIR33A
